# peroxisomal acyl-CoA oxidase deficiency

Organism: Homo sapiens
Source: DISEASES (Jensen lab), knowledge channel; confidence from 1 to 5

A peroxisomal disease that is characterized by hypotonia and seizures in the neonatal period and neurological regression in early infancy that has material basis in homozygous mutation in the ACOX1 gene on chromosome 17q25.1.

Genes annotated directly (1):
- ACOX1 (acyl-CoA oxidase 1): confidence 5, MedlinePlus

Identifier: DOID:0050797
Synonyms: ACYL-COA OXIDASE DEFICIENCY; peroxisomal acyl-coenzyme A oxidase; pseudoneonatal adrenoleukodystrophy; straight-chain ACYL-COA oxidase deficiency
Parent terms: is a autosomal recessive disease; is a adrenoleukodystrophy; is a lipid metabolism disorder; is a peroxisomal disease
